Endothelial cell, Muscle
Homo sapiens, CellMarker 2.0

Cell Ontology: CL:0000115
Papers: Voluntary running induces fiber type-specific angiogenesis in mouse skeletal muscle. American journal of physiology. Cell physiology 2004 (PMID 15253894) | Dose-dependent contribution of CD34-positive cell transplantation to concurrent vasculogenesis and cardiomyogenesis for functional regenerative recovery after myocardial infarction. Circulation 2006 (PMID 16534028) | Prospective identification of myogenic endothelial cells in human skeletal muscle. Nature biotechnology 2007 (PMID 17767154) | Controlled release from multilayer silk biomaterial coatings to modulate vascular cell responses. Biomaterials 2007 (PMID 18048096) | Growth hormone in vascular pathology: neovascularization and expression of receptors is associated with cellular proliferation. Anticancer research 2008 (PMID 18225592) | Reduced satellite cell population may lead to contractures in children with cerebral palsy. Developmental medicine and child neurology 2012 (PMID 23210987) | BMP2 is superior to BMP4 for promoting human muscle-derived stem cell-mediated bone regeneration in a critical-sized calvarial defect model. Cell transplantation 2012 (PMID 23244588) | Expression of ammonia transporters Rhbg and Rhcg in mouse skeletal muscle and the effect of 6-week training on these proteins. Physiological reports 2015 (PMID 26471760)
Tissue: Muscle
Condition: normal

Marker genes (10):
- CD34 (CD34 molecule): experiment (PMID 17767154, 23210987)
- CDH5 (cadherin 5): reported as CD144; experiment (PMID 17767154, 29540674)
- CLEC14A (C-type lectin domain containing 14A): experiment (PMID 31852888)
- ENO4 (enolase 4): experiment (PMID 27075964)
- KDR (kinase insert domain receptor): experiment (PMID 16534028)
- MCAM (melanoma cell adhesion molecule): reported as CD146; experiment (PMID 23244588)
- NCAM1 (neural cell adhesion molecule 1): reported as CD56; experiment (PMID 17767154)
- PECAM1 (platelet and endothelial cell adhesion molecule 1): reported as CD31; experiment (PMID 15253894, 16534028, 18048096, 18225592, 26471760, 26629328, 27075964, 28805947, 29422766, 29527264)
- PTPRC (protein tyrosine phosphatase receptor type C): reported as CD45; experiment (PMID 23210987)
- VWF (von Willebrand factor): experiment (PMID 34815310)
